Organism: Aspergillus nidulans FGSC A4
Source: Gene Ontology annotations
Aspect: cellular component
Evidence codes: IBA biological aspect of ancestor; IEA electronic annotation

Genes annotated directly (1):
- ANIA_03223 (6-phosphofructo-1-kinase): part of, IBA; IEA

GO term: 6-phosphofructokinase complex
A protein complex that possesses 6-phosphofructokinase activity; homodimeric, homooctameric, and allosteric homotetrameric forms are known.
Identifier: GO:0005945
Parent terms: is a transferase complex, transferring phosphorus-containing groups; part of cytosol
